Organism: Homo sapiens
Source: ChEA3 tissue library, other lower GI
Content: genes co-expressed with the factor in samples of this tissue

Co-expressed genes (300):
TRAF7, KHSRP, SZRD1, PFN1, PCNX3, SDF4, CALM3, SCAP, TMEM250, SBF1, CIC, PRRC2A, EIF4H, DGCR2, FASN, ARF1, EIF4G1, SREBF1, NCLN, DAB2IP, MAPKAPK2, SETD1A, TMEM94, NCOR2, IRAK1,
CNOT12, BAG6, PLXNB2, RAVER1, DVL1, CLPTM1, HCFC1, AKT1, PXN, NUCB1, QARS, TBC1D9B, SEPTIN9, ZER1, PLEC, STRN4, INTS1, ALKBH5, TRIM8, YKT6, AGPAT1, CSNK1G2, ATN1, WDR1, MGRN1,
ATF4, DAP, TEAD3, PRR12, MUS81, ALDOA, MBOAT7, CTBP1, CEP170B, ATG2A, PSKH1, U2AF2, SURF4, UBA1, ZC3H7B, USP20, PRPF19, ARF3, PTBP1, SLC9A1, AP2M1, ARHGEF18, UPF1, NADK, TSNARE1,
STK11, CTSD, MEGF8, DOT1L, HDGF, EVI5L, MEF2D, SH3BP5L, DAG1, SREBF2, TNPO2, RUSF1, P4HB, COPG1, LMNB2, ATXN7L3, BCL9L, FLII, FBRS, PRKACA, TP53I11, TSC22D4, EEF2, KIAA2013, PPP2R5D,
ZNF687, SCRIB, DHX38, CPSF1, ZNF777, LAMP1, WIZ, MED15, MTCH1, ULK1, VASP, PPP6R1, SRC, PLXNA1, GIT1, PHF1, MLLT1, GSK3A, RAPGEF1, WWP2, POM121, CANT1, LASP1, MLXIP, PIP5K1C,
CTDSP1, TFE3, ATXN2L, STK25, DVL3, SUPT6H, CHERP, SEC61A1, KLHDC3, CTB-50L17.10, DOCK6, BCAR1, IP6K1, CFL1, PPARD, APH1A, SH2B2, MBD6, PYGO2, CIZ1, ZFAND3, PKD1, COLGALT1, SF3A1, MINK1,
PPP4C, DAZAP1, TNRC18, EPHB4, LGALS3BP, SHISA5, RNF44, KCTD5, GRK2, RAI1, HPS1, MAP7D1, EHD1, INPPL1, PIK3R2, AGRN, SLC39A13, CAPN15, GANAB, TRIM26, ANAPC2, TMEM259, TMEM214, NECTIN2, FBRSL1,
AAMP, CHMP1A, SEC16A, RAB7A, DCTN1, SH3GL1, SETD1B, ACTR1B, CYB5R3, ZDHHC8, DGKZ, HMGA1, ABCA2, GNB1, OTUD5, PDXK, THRA, PPP1R12C, CHTF8, TRIM28, DNAJC5, MAN2B1, RNF187, RNPEP, ERF,
TMEM184B, SHC1, TM9SF4, REPIN1, ACTN1, FHIP2B, RNF40, ARAP1, USP5, TPD52L2, EEIG1, POFUT2, TTYH3, ZMIZ1, PHRF1, MYPOP, MGAT1, ATP6V0D1, ACTG1, RXRA, CCAR2, SMG5, TCF3, MOGS, GAK,
TOM1L2, NOP53, CSK, ABL1, BCL2L1, ARPC1A, TRIP10, PDLIM1, BAP1, NDST1, ADGRA2, SAMD1, IDUA, LRP10, SQSTM1, ATOSB, GMEB2, GRINA, LTAP1, ANKRD52, KIF1C, GAA, CDC42EP4, TAOK2, DDOST,
RIC8A, SIDT2, NCKIPSD, SKI, FURIN, USP19, MAFG, FZR1, TSPAN17, FBLIM1, SMARCD2, RHOA, MYO1C, MTSS2, CHPF, TLE5, TRAPPC14, CHMP4B, COL6A1, SGSH, CDC25B, H6PD, PPIL2, SCAF1, KLHL25,
KDM6B, LAMB2, LSS, HNRNPL, AARS1, POLR2A, PFKL, CRAT, RAB35, RBM15B, QSOX1, EIF5A, RUSC2, SNX33, ELF4, UBE2I, SDC3, SESN2, SLC35B2, BCL7B, RAB5C, ADD1, MAST2, OGDH, MT-CO1

Transcription factor: GATAD2A (GATA zinc finger domain containing 2A)
